# BCL6 (BCL6 transcription repressor)

Organism: Homo sapiens
Source: ChEA3 tissue library, muscle
Content: genes co-expressed with the factor in samples of this tissue

Co-expressed genes (300):
PER1, ECHDC2, GPATCH8, CLCN1, EZH1, C10orf71, PLCD4, CYTH1, PNPLA7, MLXIP, JPH1, TRIM7, UBAP1L, TRIM54, FYCO1, TOB2, KCNT1, SCN4A, RASA4, NFATC1, SLC36A2, MAU2, TOB1, NFIC, MLXIPL,
ART3, ANKRD39, THRB, PFKFB1, RP11-46I8.4, PER2, SLC29A2, STAG3, ATP1A2, RCOR3, RBFOX1, RYR1, HSF4, MEF2D, PTPN3, CNKSR1, SEMA6C, CAMK2B, DAPK2, PILRB, TACC2, MAPT, CACNA1S, ASB15, DGKZ,
MBP, SEC31B, STAG3L5P, TRAPPC9, USP2, PER3, RAPGEF3, SLC27A1, SPEG, LRRC66, RNF157, SATB1, STAT5B, CEP85, NRDC, ANKRD23, PYGM, CBX7, COQ8A, EPS15L1, ASPSCR1, KLHL33, EEF2K, NPIPB3, SESN1,
ADCY4, RORC, STIM1, TPO, ADSS1, DCAF8, ZNF592, MLIP, MN1, PADI2, POU6F1, ADHFE1, AVIL, MAST2, TMOD4, LMOD3, CLIC5, MAOB, KLF15, MYLK2, RXRA, MOB3C, ATP2B2, NOS1, MTERF4,
CPEB3, PHKG1, TRIP10, ALDH1L1, C1orf21, TBC1D4, PLIN5, DYRK1B, KCNA7, TRDN, CRY2, EEPD1, CASTOR3P, RGMA, CEP68, LARP4B, STAC3, RHOBTB1, FEM1A, LONRF2, ADCY2, ACSS2, BTNL9, AMPD1, PLA2G4C,
ATP2A1, RPL3L, PPDPFL, P2RY2, SMTNL1, MYPN, TLE1, SYNPO, LRRC2, EEF1A2, DTNA, STAG3L3, SMARCA2, ZNF423, ASB8, MYBPC2, MKNK2, AGPAT3, PPM1B, SEMA4D, HHATL, KIAA1217, BCL2, LGI4, MED14,
PPP1R1A, MTUS1, CACNB1, RBM33, MTMR10, TCEA3, COX6A2, MLLT6, DIPK2B, KLHL38, MLYCD, AFF1, NFIX, KANSL3, MAVS, ASB10, MYOT, DEPTOR, DENND4B, STAG3L2, C1orf162, KCNJ11, KBTBD12, N4BP2L1, CES3,
RASA4B, CTB-50L17.14, NEURL1, SOX13, PVRIG, PPP1R27, ASB2, ATXN7L2, MYOZ1, GHR, SBK1, PDE4A, GIMAP8, UBAC1, C22orf39, DCAF6, CAND2, H1-9P, IPO13, GRIP2, MRPS25, MYOM2, SYPL2, KIF1C, CIPC,
TCAP, DOP1B, OBSCN, TBC1D17, PARVB, FHL3, SLC17A7, DENND2C, FLII, DIP2C, TNRC6C, RGS9BP, LIMCH1, FHIP1A, ACADL, BIN1, ARMH3, LBX1, FHOD1, UBE2D4, PCNT, SMTNL2, DNAJB6, RPUSD4, AKAP1,
ZCCHC2, SCN1B, CORO6, HIF1AN, SVIL, PPP3CB, HSPA2, ZBTB16, ALS2CL, FBXO31, FOXJ2, PGM1, SLC2A4, PCBD2, ARHGEF15, SGCA, UBE2G1, FXYD1, SLC7A2, MAF, RNF146, POLR3E, MYH14, USP6, PRKCQ,
ART1, TXLNB, EHBP1L1, ALDH5A1, CHAD, TBX1, PERM1, NOTCH4, TSPYL1, SIX1, ANKRD40, CECR2, RILPL1, RP5-966M1.6, TMCC1, CMBL, OGDH, RAF1, CD38, RNF123, CRYAB, TAPT1, NRF1, CDH23, PACSIN3,
ZHX2, CUL4A, SCARF1, TMEM273, FXR1, CAMK2A, EIF4E3, NDRG2, VPS4A, SLC47A1, UCKL1, FAM107A, TFEB, UBE3B, MYOZ3, VSIG10, NFE2L1, MYO18A, CNBP, MYBPC1, SNRNP35, TENT5C, KLF9, TTLL11, GBX1
